# positive regulation of protein kinase B signaling

Organism: Mus musculus
Source: miEAA, miRPathDB GO Biological process mature

microRNAs (6):
- mmu-miR-151-3p
- mmu-miR-1905
- mmu-miR-1a-3p
- mmu-miR-206-3p
- mmu-miR-378b
- mmu-miR-463-3p
